Organism: Homo sapiens
Source: Gene Ontology annotations
Aspect: biological process
Evidence codes: IEA electronic annotation

Genes annotated directly (1):
- CACNG2 (calcium voltage-gated channel auxiliary subunit gamma 2): involved in, IEA

GO term: eye blink reflex
The reflex process in which a mechanical stimulus applied to the eye elicits a response of the eyelid closing.
Identifier: GO:0060082
Synonyms: nictitating membrane reflex
Parent terms: is a reflex
